Gene list: camptothecin CTD 00005566
Species: Homo sapiens
Database: Enrichr library DSigDB
Set type: genes related to a drug: targets, kinase assay hits, perturbation signatures and literature links
Resource: http://tanlab.ucdenver.edu/DSigDB/DSigDBv1.0/

Genes (117):
- ABCB1 (ATP binding cassette subfamily B member 1)
- ABCC1 (ATP binding cassette subfamily C member 1 (ABCC1 blood group))
- AGRN (agrin)
- AKT1 (AKT serine/threonine kinase 1)
- ALB (albumin)
- ANXA4 (annexin A4)
- ATAD5 (ATPase family AAA domain containing 5)
- ATG5 (autophagy related 5)
- ATM (ATM serine/threonine kinase)
- ATXN2 (ataxin 2)
- BAX (BCL2 associated X, apoptosis regulator)
- BCL2 (BCL2 apoptosis regulator)
- BID (BH3 interacting domain death agonist)
- BIRC5 (baculoviral IAP repeat containing 5)
- BRCA1 (BRCA1 DNA repair associated)
- BRCA2 (BRCA2 DNA repair associated)
- CAB39 (calcium binding protein 39)
- CASP2 (caspase 2)
- CASP3 (caspase 3)
- CASP7 (caspase 7)
- CASP8 (caspase 8)
- CASP9 (caspase 9)
- CCL2 (C-C motif chemokine ligand 2)
- CCL4 (C-C motif chemokine ligand 4)
- CCL5 (C-C motif chemokine ligand 5)
- CCNB1 (cyclin B1)
- CDK2 (cyclin dependent kinase 2)
- CDKN1A (cyclin dependent kinase inhibitor 1A)
- CEACAM1 (CEA cell adhesion molecule 1)
- CEBPZ (CCAAT enhancer binding protein zeta)
- CLPTM1L (CLPTM1 like)
- CTSB (cathepsin B)
- CXCL8 (C-X-C motif chemokine ligand 8)
- CYCS (cytochrome c, somatic)
- CYP1A2 (cytochrome P450 family 1 subfamily A member 2)
- CYP2C19 (cytochrome P450 family 2 subfamily C member 19)
- CYP3A4 (cytochrome P450 family 3 subfamily A member 4)
- DPYD (dihydropyrimidine dehydrogenase)
- EHMT2 (euchromatic histone lysine methyltransferase 2)
- EI24 (EI24 autophagy associated transmembrane protein)
- EIF2AK3 (eukaryotic translation initiation factor 2 alpha kinase 3)
- EP300 (EP300 lysine acetyltransferase)
- EPM2AIP1 (EPM2A interacting protein 1)
- ERCC1 (ERCC excision repair 1, endonuclease non-catalytic subunit)
- ERCC4 (ERCC excision repair 4, endonuclease catalytic subunit)
- FAS (Fas cell surface death receptor)
- FDXR (ferredoxin reductase)
- FXN (frataxin)
- GADD45A (growth arrest and DNA damage inducible alpha)
- GADD45G (growth arrest and DNA damage inducible gamma)
- GSTP1 (glutathione S-transferase pi 1)
- H2AX (H2A.X variant histone)
- HBB (hemoglobin subunit beta)
- HIF1A (hypoxia inducible factor 1 subunit alpha)
- HNRNPA1 (heterogeneous nuclear ribonucleoprotein A1)
- HNRNPC (heterogeneous nuclear ribonucleoprotein C)
- HSD17B10 (hydroxysteroid 17-beta dehydrogenase 10)
- IL1B (interleukin 1 beta)
- IL6R (interleukin 6 receptor)
- JAK2 (Janus kinase 2)
- JUN (Jun proto-oncogene, AP-1 transcription factor subunit)
- KLF5 (KLF transcription factor 5)
- LGALS1 (galectin 1)
- MAP2K3 (mitogen-activated protein kinase kinase 3)
- MAP3K5 (mitogen-activated protein kinase kinase kinase 5)
- MAPK1 (mitogen-activated protein kinase 1)
- MAPK3 (mitogen-activated protein kinase 3)
- MAPK9 (mitogen-activated protein kinase 9)
- MAPT (microtubule associated protein tau)
- MCL1 (MCL1 apoptosis regulator, BCL2 family member)
- MDM2 (MDM2 proto-oncogene)
- MGMT (O-6-methylguanine-DNA methyltransferase)
- MIR138-1 (microRNA 138-1)
- MIR145 (microRNA 145)
- MIR15A (microRNA 15a)
- MIR34A (microRNA 34a)
- MRE11 (MRE11 double strand break repair nuclease)
- MTOR (mechanistic target of rapamycin kinase)
- NCK2 (NCK adaptor protein 2)
- NFE2L2 (NFE2 like bZIP transcription factor 2)
- NOD1 (nucleotide binding oligomerization domain containing 1)
- NOD2 (nucleotide binding oligomerization domain containing 2)
- PARP1 (poly(ADP-ribose) polymerase 1)
- PLK3 (polo like kinase 3)
- PPP1R1B (protein phosphatase 1 regulatory inhibitor subunit 1B)
- PRC1 (protein regulator of cytokinesis 1)
- RAD50 (RAD50 double strand break repair protein)
- RAD51 (RAD51 recombinase)
- RAD51C (RAD51 paralog C)
- RB1 (RB transcriptional corepressor 1)
- RBL1 (RB transcriptional corepressor like 1)
- RBL2 (RB transcriptional corepressor like 2)
- RELA (RELA proto-oncogene, NF-kB subunit)
- S1PR3 (sphingosine-1-phosphate receptor 3)
- SDC1 (syndecan 1)
- SIRT1 (sirtuin 1)
- SMN1 (survival of motor neuron 1, telomeric)
- SMPD3 (sphingomyelin phosphodiesterase 3)
- SP1 (Sp1 transcription factor)
- SP3 (Sp3 transcription factor)
- SQSTM1 (sequestosome 1)
- TAP1 (transporter 1, ATP binding cassette subfamily B member)
- TAX1BP3 (Tax1 binding protein 3)
- TDP1 (tyrosyl-DNA phosphodiesterase 1)
- THBS1 (thrombospondin 1)
- THPO (thrombopoietin)
- TNF (tumor necrosis factor)
- TNFSF9 (TNF superfamily member 9)
- TOP1 (DNA topoisomerase I)
- TP53 (tumor protein p53)
- TP53I3 (tumor protein p53 inducible protein 3)
- TP53TG1 (TP53 target 1)
- TYMS (thymidylate synthetase)
- VEGFA (vascular endothelial growth factor A)
- XIAP (X-linked inhibitor of apoptosis)
- XRCC3 (X-ray repair cross complementing 3)
- XRCC4 (X-ray repair cross complementing 4)
